# Beta/gamma crystallin

Organism: Homo sapiens
Source: Harmonizome dataset InterPro Predicted Protein Domain Annotations
Set type: protein domain
Association: protein-protein domain associations by sequence similarity to domain signatures
Measurement: association by computational motif search

Genes (15):
CRYGA CRYBG1 CRYGB CRYGD CRYBG3 CRYBB1 CRYGC CRYBB2 CRYBG2 CRYGN CRYGS CRYBA2 CRYBA4 CRYBA1 CRYBB3

Link: https://www.ebi.ac.uk/interpro/entry/IPR001064
